# somatotropin secreting cell differentiation

Organism: Gallus gallus
Source: Gene Ontology annotations
Aspect: biological process
Evidence codes: IMP mutant phenotype

The process in which a relatively unspecialized cell acquires specialized structural and/or functional features of a somatotropin secreting cell. A somatotropin secreting cell is an acidophilic cell of the anterior pituitary that produces growth hormone, somatotropin.

Genes annotated directly (1):
- NR3C1 (nuclear receptor subfamily 3 group C member 1): involved in, IMP (occurs in pituitary gland cell) PMID:15070856

Identifier: GO:0060126
Synonyms: growth hormone secreting cell differentiation; somatotrophin secreting cell differentiation
Parent terms: is a cell differentiation; part of adenohypophysis development
